Organism: Homo sapiens
Source: Harmonizome dataset DisGeNET Gene-Disease Associations
Set type: disease
Association: gene-disease associations curated from genetic association studies
Measurement: genetic association by data aggregation from genome-wide association and other genetic association studies

Genes (79):
- ACAN (aggrecan)
- ACKR3 (atypical chemokine receptor 3)
- ADRA1A (adrenoceptor alpha 1A)
- ADRA2B (adrenoceptor alpha 2B)
- AMH (anti-Mullerian hormone)
- ANOS1 (anosmin 1)
- AXL (AXL receptor tyrosine kinase)
- BBS9 (Bardet-Biedl syndrome 9)
- BGLAP (bone gamma-carboxyglutamate protein)
- BRD2 (bromodomain containing 2)
- BRS3 (bombesin receptor subtype 3)
- CCDC141 (coiled-coil domain containing 141)
- CHD7 (chromodomain helicase DNA binding protein 7)
- CTNNB1 (catenin beta 1)
- CXCR6 (C-X-C motif chemokine receptor 6)
- DDOST (dolichyl-diphosphooligosaccharide--protein glycosyltransferase non-catalytic subunit)
- DUSP6 (dual specificity phosphatase 6)
- EDNRA (endothelin receptor type A)
- EGFR (epidermal growth factor receptor)
- EMX1 (empty spiracles homeobox 1)
- ESR1 (estrogen receptor 1)
- FASLG (Fas ligand)
- FEZF1 (FEZ family zinc finger 1)
- FGF17 (fibroblast growth factor 17)
- FGF8 (fibroblast growth factor 8)
- FGFR1 (fibroblast growth factor receptor 1)
- FLRT3 (fibronectin leucine rich transmembrane protein 3)
- FZD4 (frizzled class receptor 4)
- GLI1 (GLI family zinc finger 1)
- GNRH1 (gonadotropin releasing hormone 1)
- GNRHR (gonadotropin releasing hormone receptor)
- GPR151 (G protein-coupled receptor 151)
- GPR42 (G protein-coupled receptor 42)
- GPRC6A (G protein-coupled receptor class C group 6 member A)
- HESX1 (HESX homeobox 1)
- HS6ST1 (heparan sulfate 6-O-sulfotransferase 1)
- IHH (Indian hedgehog signaling molecule)
- IL17RD (interleukin 17 receptor D)
- IL2 (interleukin 2)
- KISS1 (KiSS-1 metastasis suppressor)
- KISS1R (KISS1 receptor)
- LGR6 (leucine rich repeat containing G protein-coupled receptor 6)
- LIF (LIF interleukin 6 family cytokine)
- LPAR2 (lysophosphatidic acid receptor 2)
- LPAR3 (lysophosphatidic acid receptor 3)
- MAPK3 (mitogen-activated protein kinase 3)
- MAPK8 (mitogen-activated protein kinase 8)
- MCF2L (MCF.2 cell line derived transforming sequence like)
- MRGPRX1 (MAS related GPR family member X1)
- MRGPRX3 (MAS related GPR family member X3)
- MRGPRX4 (MAS related GPR family member X4)
- NDN (necdin, MAGE family member)
- NELL1 (neural EGFL like 1)
- NFATC1 (nuclear factor of activated T cells 1)
- NR0B1 (nuclear receptor subfamily 0 group B member 1)
- NR5A1 (nuclear receptor subfamily 5 group A member 1)
- NSMF (NMDA receptor synaptonuclear signaling and neuronal migration factor)
- OXER1 (oxoeicosanoid receptor 1)
- P2RY12 (purinergic receptor P2Y12)
- PCSK1 (proprotein convertase subtilisin/kexin type 1)
- PIN1 (peptidylprolyl cis/trans isomerase, NIMA-interacting 1)
- PLXNA1 (plexin A1)
- PNPLA6 (patatin like domain 6, lysophospholipase)
- POLR3B (RNA polymerase III subunit B)
- PROK2 (prokineticin 2)
- PROKR2 (prokineticin receptor 2)
- RNF216 (ring finger protein 216)
- RUNX3 (RUNX family transcription factor 3)
- SEMA3E (semaphorin 3E)
- SEMA7A (semaphorin 7A (JohnMiltonHagen blood group))
- SERPINA4 (serpin family A member 4)
- SIX6 (SIX homeobox 6)
- SOX17 (SRY-box transcription factor 17)
- SPRY4 (sprouty RTK signaling antagonist 4)
- SRA1 (steroid receptor RNA activator 1)
- SSTR4 (somatostatin receptor 4)
- TAC3 (tachykinin precursor 3)
- TACR3 (tachykinin receptor 3)
- WDR11 (WD repeat domain 11)

Gene set: Idiopathic Hypogonadotropic Hypogonadism
Link: https://www.disgenet.org/browser/0/1/0/C0342384
